pattern specification process (GO:0007389)
Drosophila melanogaster, FlyEnrichr library GO Biological Process GeneRIF Predicted zscore

Set type: genes predicted for the term from their co-expression with genes already linked to it

Genes (14):
- Acn (Acinus)
- Atac2 (Ada2a-containing complex component 2)
- Cbp80 (cap binding protein 80)
- Chro (Chromator)
- CtBP (C-terminal Binding Protein)
- gro (groucho)
- Ino80 (INO80 complex subunit)
- jumu (jumeau)
- Lam (Lamin)
- N (Notch)
- pod1 (pod1 coronin)
- pzg (putzig)
- Wnt5 (Wnt oncogene analog 5)
- XNP (XNP)
